LINC00311
Homo sapiens, Enrichr library lncHUB lncRNA Co-Expression

Set type: genes whose expression correlates most with the named gene across public RNA-seq samples
Resource: https://amp.pharm.mssm.edu/lnchub/

Genes (100):
ACRV1 ASB18 ATAD3B BRICD5 CCDC144NL CCDC175 CCDC85B CD160 CDH9 CEP152 CST8 CWF19L2 CYLC2 DAOA DEFB118 DEPDC4 DKKL1 DNLZ EBF1 ELOA3BP ELOA3DP ELOA3P EVA1B EXOSC6 FAM221B
GCM2 GJD4 GLI1 GOLGA6A GOLGA6B GOLGA6C GOLGA6D GOLGA8F GOLGA8G H2BC14 HELLS HTR1F IGF2BP1 INAFM1 KCNJ14 LHX4 MCMDC2 MDGA2 MED19 METTL16 MTX3 NCR1 NEUROG1 NFILZ NOL9
NOPCHAP1 NRDE2 OR2B3 OR4K2 OR5W2 OR6S1 OR8B4 OR8B8 OR9Q1 P2RY11 PCNX2 PIF1 PLAC8L1 POU1F1 POU2F1 PROP1 PRSS37 RBM15 RBM26 RBMX2 RORB RP9 RPL38 SALL4 SLC19A4P
SLC35G3 SLC35G4 SLC35G5 SLIRP SPATA3 SREK1IP1 TAAR5 TAF3 TAF5 TAS2R31 TBPL2 TCOF1 TET1 TEX47 TEX54 TMEM225 TRIM75 UBE3D XPNPEP3 ZAN ZFHX4 ZNF286A ZNF793 ZNF8 ZNF891
